UDP-N-acetylglucosamine 2-epimerase activity
Gallus gallus, Gene Ontology annotations

Catalysis of the reaction: UDP-N-acetyl-D-glucosamine = UDP-N-acetyl-D-mannosamine.

Identifier: GO:0008761
Parent terms: is a racemase and epimerase activity, acting on carbohydrates and derivatives
Aspect: molecular function
Evidence codes: IEA electronic annotation

Genes annotated directly (1):
- GNE (glucosamine (UDP-N-acetyl)-2-epimerase/N-acetylmannosamine kinase): enables, IEA
